Organism: Homo sapiens
Source: GenCC gene-disease validity submissions

Genes (1):
- CDSN (corneodesmosin): moderate (autosomal dominant, Ambry Genetics); strong (autosomal dominant, Labcorp Genetics (formerly Invitae)) PMID:12754508 PMID:16307662; limited (autosomal dominant, G2P) PMID:12754508 PMID:31663161

Disease: hypotrichosis 2
Identifier: MONDO:0007805
